Organism: Homo sapiens
Source: CellMarker 2.0
Tissue: Rectum
Condition: normal

Marker genes (5):
- BANK1 (B cell scaffold protein with ankyrin repeats 1): experiment (PMID 33359089)
- CD19 (CD19 molecule): experiment (PMID 33359089)
- CD74 (CD74 molecule): experiment (PMID 33359089)
- HLA-DRA (major histocompatibility complex, class II, DR alpha): experiment (PMID 33359089)
- VPREB3 (V-set pre-B cell surrogate light chain 3): experiment (PMID 33359089)

Cell type: Follicular cell, Rectum
Papers: Single-Cell Transcriptional Survey of Ileal-Anal Pouch Immune Cells From Ulcerative Colitis Patients. Gastroenterology 2020 (PMID 33359089)
